# glucose-6-phosphate isomerase activity

Organism: Schizosaccharomyces pombe
Source: Gene Ontology annotations
Aspect: molecular function
Evidence codes: IBA biological aspect of ancestor; IEA electronic annotation; ISS sequence or structural similarity

Catalysis of the reaction: alpha-D-glucose 6-phosphate = beta-D-fructose 6-phosphate.

Genes annotated directly (1):
- pgi1 (glucose-6-phosphate isomerase): enables, IEA; ISS; IBA

Identifier: GO:0004347
Parent terms: is a intramolecular oxidoreductase activity, interconverting aldoses and ketoses
